DSC3
Homo sapiens, miEAA, miRTarBase mature

microRNAs (18):
- hsa-miR-216a-3p
- hsa-miR-3681-3p
- hsa-miR-3613-3p
- hsa-miR-8073
- hsa-miR-33a-5p
- hsa-miR-195-3p
- hsa-miR-32-5p
- hsa-miR-4793-5p
- hsa-let-7a-5p
- hsa-miR-4794
- hsa-miR-6771-3p
- hsa-miR-6827-3p
- hsa-let-7d-5p
- hsa-miR-128-3p
- hsa-miR-340-3p
- hsa-miR-221-5p
- hsa-miR-664a-5p
- hsa-miR-548c-3p
